Disease: pancreatic carcinoma
Species: Xenopus tropicalis
Database: Alliance of Genome Resources disease annotations
Description: A pancreas cancer that derives from epithelial cells located in the exocrine pancreas.
Identifier: DOID:4905
Synonyms: carcinoma of pancreas; exocrine pancreas carcinoma; pancreatic acinar carcinoma
Parent terms: is a malignant exocrine pancreas neoplasm; is a carcinoma
Child terms with annotated genes: pancreatic ductal carcinoma (101); pancreatic adenocarcinoma (58); pancreatic solid pseudopapillary carcinoma (1)
Evidence codes: IEA electronic annotation

Associated genes (8):
- kdr (kinase insert domain receptor): implicated via orthology, IEA based on KDR (Hsa)
- myc (MYC proto-oncogene, bHLH transcription factor): implicated via orthology, IEA based on MYC (Hsa), Myc (Mmu)
- hnrnpa2b1 (heterogeneous nuclear ribonucleoprotein A2/B1): marker via orthology, IEA based on Hnrnpa2b1 (Rno)
- chd3 (chromodomain helicase DNA binding protein 3): marker via orthology, IEA based on Chd3 (Rno)
- cdkn1a (cyclin-dependent kinase inhibitor 1A): marker via orthology, IEA based on CDKN1A (Hsa)
- cdkn2b (cyclin-dependent kinase inhibitor 2B): implicated via orthology, IEA based on CDKN2A (Hsa)
- kras (KRAS proto-oncogene, GTPase): implicated via orthology, IEA based on Kras (Mmu)
- raf1 (Raf-1 proto-oncogene, serine/threonine kinase): marker via orthology, IEA based on Raf1 (Rno)

Further genes annotated to more specific terms (116):
ace, ace2, adam33, adam9, adgrb1, agr2, akr7a2, alb, anxa2, anxa5, apoc1, bmi1, braf, calr, cbx7, cckar, cckbr, ccnd1, ccne1, ccne2, cd40, cd59, cdk4, cdk6, cldn4,
cxcr4, dnmt1, e2f1, egf, eif5a2, faslg, fetubl.4, fgf2, foxm1, fscn1, fubp1, glipr2, got1, gstt1, hdac1, hras, hspa8, igf1r, il4r, ins, jak1, kdm2b, krasl, krt7, l1cam,
LOC100490385, LOC100495232, LOC100495470, LOC100496190, LOC100497187, LOC101730710, LOC105948365, LOC108647333, LOC116409832, LOC116410964, map2k1, mapk1, mapk10, mapk8, mcm7, mdm2, men1, met, mgmt, mmp2, mmp9.2, muc1, muc17, muc4.2, muc5ac,
nfkb1, nme2, nras, ntrk3, palld, pax6, pik3cg, pik3r2, plat, pld1, pms1, pparg, ptprb, ptprm, rac1, rala, ralb, ralbp1, rnf2, rxra, serpina1, smad10, smad2, smad4, smad7,
smo, src, tgfb1, tgfb2, tgfbr1, tgfbr2, thbs1, tmprss3, tp53, tp63, tp73, tsc2, tymp, vegfd, vhl, vnn1
